PMC6868758-12859 2019 3140 MOESM6 ESM.xlsx-NSCLC MET-Genes MET
Homo sapiens, Enrichr library Rummagene kinases

Study: PMC6868758
Set type: gene sets mined from supplementary tables of open-access papers
Resource: https://rummagene.com/

Genes (11):
- SPEN (spen family transcriptional repressor)
- STAT2 (signal transducer and activator of transcription 2)
- HBD (hemoglobin subunit delta)
- ABITRAM (actin binding transcription modulator)
- ADIPOR2 (adiponectin receptor 2)
- CDK12 (cyclin dependent kinase 12)
- TTC17 (tetratricopeptide repeat domain 17)
- CUL3 (cullin 3)
- UBR4 (ubiquitin protein ligase E3 component n-recognin 4)
- HBB (hemoglobin subunit beta)
- CASC3 (CASC3 exon junction complex subunit)
